Organism: Homo sapiens
Source: Enrichr library Rare Diseases AutoRIF ARCHS4 Predictions
Set type: genes associated with a disease
Resource: https://amp.pharm.mssm.edu/geneshot/

Genes (200):
PIK3R2, GNB1, AMOTL1, TBC1D16, SELENON, SKI, ATXN7L3, CHPF, FKBP10, ADAMTS7, GRINA, FGFR1, SREBF2, SORBS3, MAP4, USP5, HS6ST1, TOM1L2, LLGL1, AP3D1, SLC12A4, GIT1, APP, ZBTB12, AKT1,
MEGF8, ADGRL1, DYNC1H1, FBXL19, TMEM184B, CSNK1E, PLXNB2, CTIF, PTPRS, FSTL1, MRC2, GPC1, PTK7, RAI1, SCRIB, STK25, B4GALT2, SLC39A7, DDB1, MTSS2, CTNNA1, SMG5, KLC2, RPS6KA2, ABL1,
DCTN1, HCFC1, CIC, SCARF2, TRIO, SCAF1, AP2B1, CARM1, EPHB4, GTF3C1, RAD23B, TSPAN9, CEP170B, CD81, ADD1, EIF4G1, GCN1, ADGRB2, NCKAP5L, MTCL2, PKD1, DAPK3, LAMC1, DVL3, BAG6,
UPF1, BOK, FSCN1, HDLBP, FAM168A, TEAD2, SH3BP4, LAMB2, STRN4, TAOK2, SH3PXD2B, CCAR2, SPTAN1, ACAP3, TRIM28, NACC1, AKT1S1, NELFB, CLIP2, INTS1, RUSC2, GPR107, DAG1, LRP1, MFN2,
SH3PXD2A, THY1, CNOT12, ARHGEF25, NFE2L1, PTPN23, NCOR2, SERPINH1, TNPO2, PLXNA1, PLEKHM2, PIP5K1C, SASH1, PRKACA, DBN1, CDC42BPB, ARHGEF11, RANGAP1, CENPB, CLPTM1, UBFD1, SLC25A23, TTYH3, ZBTB47, ARHGAP35,
NLGN2, ARHGEF17, FAM168B, KHSRP, SLC4A2, ITGB5, TIMP2, ATN1, LSS, NDST1, MPRIP, EXOC7, DAB2IP, SEC61A1, ZNF358, SLC41A1, BTBD2, AGAP3, NACC2, PLCG1, CELSR2, MINK1, WIZ, ATP2A2, KIF1C,
DVL1, MLLT1, TEAD1, GDI1, PRR12, EFEMP2, CUEDC1, MXRA8, PRRC2B, KDM5C, B4GALNT4, ZCCHC24, ADCY6, PRRC2A, TMEM63B, PHLDB1, UBA1, INPPL1, LZTS2, BCAR1, EEF2, ZC3H7B, YWHAG, SIN3B, PXDN,
CYTH3, SUPT6H, POFUT2, TBC1D9B, GANAB, CDK16, KIRREL1, ERF, ZFYVE9, ANKRD52, CHD4, MYO1C, NFIX, DYNLL2, PTMS, SYNGAP1, NFATC4, CD276, COL16A1, PTPA, RAB11FIP5, SNX33, SBF1, RNF187, DKK3

Gene set: Microsomia hemifacial radial defects
